Organism: Homo sapiens
Source: miEAA, miRTarBase mature

microRNAs (1):
- hsa-miR-30c-5p

microRNA set: NUDT11
